NADPH oxidase complex
Macaca mulatta, Gene Ontology annotations

A enzyme complex of which the core is a heterodimer composed of a light (alpha) and heavy (beta) chain, and requires the cytosolic regulatory subunits at least NCF1/p47-phox, NCF2/p67-phox, NCF4/p40-phox and the small GTPase RAC1 or RAC2 for activity. Functions in superoxide generation by the NADPH-dependent reduction of O2.

Identifier: GO:0043020
Parent terms: is a plasma membrane protein complex; is a oxidoreductase complex
Aspect: cellular component
Evidence codes: IBA biological aspect of ancestor; IEA electronic annotation

Genes annotated directly (2):
- NOX4 (NADPH oxidase 4): part of, IBA
- NOX5 (NADPH oxidase 5): part of, IBA

Genes annotated directly: part of, IEA; IBA (5):
CYBA, CYBB, DUOX1, NCF4, NOXA1

Genes annotated directly: part of, IBA; IEA (5):
- NCF2 (neutrophil cytosolic factor 2)
- NCF1 (neutrophil cytosolic factor 1)
- DUOX2 (dual oxidase 2)
- NOX3 (NADPH oxidase 3)
- NOX1 (NADPH oxidase 1)

Genes annotated directly: part of, IEA (4):
NOXO1, DUOXA1, RAC2, DUOXA2
